# SETD2

Organism: Homo sapiens
Source: Enrichr library BioPlex 2017
Set type: proteins that physically interact with the named protein or belong to its complex
Resource: http://bioplex.hms.harvard.edu/

Genes (14):
- SCARA3 (scavenger receptor class A member 3)
- CPNE7 (copine 7)
- NXF2 (nuclear RNA export factor 2)
- ARHGEF10 (Rho guanine nucleotide exchange factor 10)
- HSPB8 (heat shock protein family B (small) member 8)
- F9 (coagulation factor IX)
- AURKA (aurora kinase A)
- WDR37 (WD repeat domain 37)
- CLK2 (CDC like kinase 2)
- JMJD6 (jumonji domain containing 6, arginine demethylase and lysine hydroxylase)
- PIP4K2A (phosphatidylinositol-5-phosphate 4-kinase type 2 alpha)
- HNRNPLL (heterogeneous nuclear ribonucleoprotein L like)
- TRPC4AP (transient receptor potential cation channel subfamily C member 4 associated protein)
- RSBN1 (round spermatid basic protein 1)
